Relations of Homo sapiens RSPH10B2 in curated interaction databases, through Pathway Commons

RSPH10B2 interacts with APP (BioGRID) [PMID 21832049]; CALML3 (IntAct/BioGRID) [PMID 26186194, 28514442]; HERC1 (BioGRID) [PMID 26186194]; MKLN1 (BioGRID) [PMID 27173435]; SOX2 (BioGRID) [PMID 34732716].